# Miyoshi muscular dystrophy 1

Organism: Homo sapiens
Source: Alliance of Genome Resources disease annotations
Evidence codes: IAGP association of genotype and phenotype

A Miyoshi muscular dystrophy that has material basis in mutation in the DYSF gene on chromosome 2p13.

Associated genes (1):
- DYSF (dysferlin): implicated, IAGP

Identifier: DOID:0070199
Synonyms: Miyoshi myopathy 1; MMD1
Parent terms: is a autosomal recessive disease; is a Miyoshi muscular dystrophy
